positive regulation of tyrosine 3-monooxygenase activity (GO:1903178)
Homo sapiens, miEAA, GO Annotations indirect mature

microRNAs (12):
- hsa-miR-135b-3p
- hsa-miR-203a-3p
- hsa-miR-222-3p
- hsa-miR-26b-5p
- hsa-miR-3674
- hsa-miR-3929
- hsa-miR-4438
- hsa-miR-4478
- hsa-miR-5680
- hsa-miR-6806-5p
- hsa-miR-92a-3p
- hsa-miR-92b-3p
